# L-glutamate import

Organism: Homo sapiens
Source: Harmonizome dataset GO Biological Process Annotations 2025
Set type: biological process
Association: gene-biological process associations from curated gene annotations
Measurement: association by literature curation

The directed movement of L-glutamate, the L-enantiomer of the anion of 2-aminopentanedioic acid, into a cell or organelle. (Gene Ontology, GO_0051938)

Genes (17):
- SLC25A22 (solute carrier family 25 member 22)
- SLC1A1 (solute carrier family 1 member 1)
- SLC17A8 (solute carrier family 17 member 8)
- SLC1A6 (solute carrier family 1 member 6)
- ARL6IP5 (ARF like GTPase 6 interacting protein 5)
- SLC1A4 (solute carrier family 1 member 4)
- SLC25A13 (solute carrier family 25 member 13)
- SLC17A6 (solute carrier family 17 member 6)
- TTYH1 (tweety family member 1)
- SLC1A7 (solute carrier family 1 member 7)
- SLC7A11 (solute carrier family 7 member 11)
- SLC1A3 (solute carrier family 1 member 3)
- SLC25A12 (solute carrier family 25 member 12)
- SLC17A7 (solute carrier family 17 member 7)
- SLC1A2 (solute carrier family 1 member 2)
- PRAF2 (PRA1 domain family member 2)
- SLC25A18 (solute carrier family 25 member 18)

Link: http://amigo.geneontology.org/amigo/term/GO:0051938
